Organism: Mus musculus
Source: miEAA, NPInter precursor

microRNAs (1):
- mmu-mir-34a

microRNA set: NONMMUG016303
